Organism: Homo sapiens
Source: Harmonizome dataset DISEASES Text-mining Gene-Disease Association Evidence Scores
Set type: disease
Association: gene-disease associations from automated text-mining of biomedical literature
Measurement: association by text-mining

Genes (14):
SULT4A1, ZNF85, HTRA2, EFS, FUT2, PIK3C2A, DCT, PLAT, KMT2A, PF4, ALB, IGLV2-14, BCHE, ACP3

Gene list: anteroseptal myocardial infarction
